phosphatidylcholine binding
Homo sapiens, Harmonizome dataset GO Molecular Function Annotations 2025

Interacting selectively and non-covalently with phosphatidylcholine, a class of glycophospholipids in which a phosphatidyl group is esterified to the hydroxyl group of choline. (Gene Ontology, GO_0031210)

Link: http://amigo.geneontology.org/amigo/term/GO:0031210
Set type: molecular function
Association: gene-molecular function associations from curated gene annotations
Measurement: association by literature curation

Genes (30):
- ABCA1 (ATP binding cassette subfamily A member 1)
- ANXA13 (annexin A13)
- APOA2 (apolipoprotein A2)
- APOA4 (apolipoprotein A4)
- APOA5 (apolipoprotein A5)
- APOC1 (apolipoprotein C1)
- CETP (cholesteryl ester transfer protein)
- CHMP2A (charged multivesicular body protein 2A)
- ESYT1 (extended synaptotagmin 1)
- ESYT2 (extended synaptotagmin 2)
- ESYT3 (extended synaptotagmin 3)
- GPR119 (G protein-coupled receptor 119)
- JCHAIN (joining chain of multimeric IgA and IgM)
- NF1 (neurofibromin 1)
- PCTP (phosphatidylcholine transfer protein)
- PCYT1A (phosphate cytidylyltransferase 1A, choline)
- PCYT1B (phosphate cytidylyltransferase 1B, choline)
- PITPNA (phosphatidylinositol transfer protein alpha)
- PITPNB (phosphatidylinositol transfer protein beta)
- PITPNM1 (phosphatidylinositol transfer protein membrane associated 1)
- PITPNM2 (phosphatidylinositol transfer protein membrane associated 2)
- PLTP (phospholipid transfer protein)
- RASGRP1 (RAS guanyl releasing protein 1)
- RNF103-CHMP3 (RNF103-CHMP3 readthrough)
- RPE65 (retinoid isomerohydrolase RPE65)
- SCARB2 (scavenger receptor class B member 2)
- SERPINA5 (serpin family A member 5)
- SESTD1 (SEC14 and spectrin domain containing 1)
- VDAC1 (voltage dependent anion channel 1)
- VDAC2 (voltage dependent anion channel 2)
